# IKZF1 (mouse)

Organism: Mus musculus
Source: Enrichr library TRANSFAC and JASPAR PWMs
Set type: genes with a predicted binding motif of a transcription factor near the promoter
Resource: http://jaspar.genereg.net/html/DOWNLOAD/

Genes (1671):
Ferd3l, Lcor, Parp4, Zfp458, Bcap31, Ckmt1, Tmem127, Gm10375, Brf1, Clps, Inpp4a, Cdc40, Cldn7, Ces1g, Tmem109, Ccdc7b, Bub1b, C1qc, Ror1, Elmo3, Cldn6, Ankrd52, Fabp7, Harbi1, Snx10,
Dcps, Slc15a3, Lzts2, Rassf2, Muc2, Asic2, Gfus, Prickle3, Rhot1, Glipr2, Cyp2c55, Gm13275, Psap, Dhrs7c, Rhox3f, Aym1, Tgfb1i1, Cryab, Cyp2t4, Ankle1, Rplp2, Mfap1b, Jmjd6, Ccdc192, Fev,
Col5a1, Gprc5a, Lypd1, Serpinb9b, Pals2, Galp, Nxph2, Myl2, Chtf18, Ttc5, Lctl, Krt75, Large2, Sgk3, Adgrg3, 2610528J11Rik, Pcsk6, Ppp1r18, Tmem222, Ssc5d, Ceacam10, Hpcal1, Prf1, Ncs1, Mapk1ip1l,
Flnc, Tgif2, 1700010D01Rik, Rtl9, Lrrc38, Slc6a7, Tnfrsf9, Rtn4ip1, Ldb2, Ftsj1, Kidins220, Ccdc43, Polr1d, Qrsl1, Gsdmcl1, Gm5082, Pccb, Bak1, Klk14, Drc10, Grk3, Mturn, Cyp26b1, Slc22a16, Adam1a,
Cd164, Ankrd6, Hsd17b1, Gpsm3, Rassf3, Vmn1r95, Rnase2b, Shc3, Rbm39, Bpifb6, Zfp454, Mlh3, Prx, Sirt4, Chmp5, Rbbp7, Or9i2, Ccdc85a, Mamstr, Or2at4, Crlf3, Naalad2, Grin3b, Olfml3, Gsta2,
Rflnb, Thbs1, 4930523C07Rik, Scart2, Med9, Lcmt2, Nherf2, Tlk1, 5430421N21RIK, Dmrtc1a, Prss34, Ldb3, Matn1, Cox7a1, Mrpl23, Samd12, Tafa2, Foxj1, Pla2g2c, Mybphl, Wdr72, Or13j1, Cnpy1, Elmo2, Spsb2,
Trex2, Kctd16, Adgra1, Gzf1, Prr19, Pglyrp3, Trim37, Mboat1, Lima1, Gprc5c, Plp1, Wdpcp, Clec4a3, Pif1, Arhgap24, Stk40, Svs5, Slx9, Dtd2, Vmn1r143, Timm10, Tlcd2, Snai3, Glrx2, Gsg1,
Tm6sf2, 1700019M22Rik, Il27ra, Rab1b, Trim30b, Xkr5, Fezf1, Ubxn10, Ftl1, Fut2, Zfp266, Pck1, Xkr8, Slc36a3, Slc6a9, Unc13d, Ccdc7a, Olig1, Hspb8, Rgs12, Hps6, Sowahd, Hnf4a, 1700001F09Rik, Nyap1,
Mttp, Atxn7l1, Vmn1r123, Satb1, Fcrl2, Apc2, Serpinc1, Eppin, Ufc1, Gpr6, Pwwp4b, Vmn1r135, Pla2g4b, Gm12253, Psg27, Gimap8, Dusp7, Nfia, Krtap5-5, Ren1, Zfp286, Tmem92, Parp1, Ifitm1, Vmn2r90,
Tgtp1, Armc9, Aldoa, Or5c1, Pax1, Stk10, Zfp512, Pitpnm3, Vmn1r57, Foxp4, Mslnl, Eif3k, Serpinb8, Vmn1r159, Trem3, Vmn1r163, Hdac7, Vopp1, E2f6, Mcc, Kcnc2, Slc16a14, Fosb, Bmp3, Dnase1l1,
Rhox3g, Arhgef37, Bptf, Zscan25, Abca4, Tgm6, Cep135, Paqr5, Ncapg, Prr7, Fgr, Vmn1r186, Nsun6, Psg22, Mpped1, Rrp36, Rhox3a, Gmfg, Foxd4, Cenpp, Vps16, Afap1l1, Saysd1, BC023829, Rbm24,
Tox2, Ptpn6, Efcab11, Ptp4a3, Mogat2, Comt, Rreb1, Vpreb1a, Mbd6, Hoxa10, Phf11b, Emp3, Zpr1, Sulf1, Or4b12, Appl1, Apol9a, Gpr26, Kel, Stard5, Naip1, Asb7, Dcstamp, Nacc2, Angpt4,
Smyd1, Fxyd2, Pnmt, Hipk4, Hoxa9, Fam151a, Ggnbp1, Hapln3, Btbd35f2, Dyrk1b, Dbt, Tmem86b, Zfp941, Pnma2, Or2ag1b, Skor2, Plet1, Stn1, Zfp869, H2-M10.2, Kdm4c, Cd160, Med24, Mrgpre, E330034G19Rik,
Npc1, Mapk8ip1, Zfp142, Wnt7b, Mrm1, Zfp583, Plcxd1, Gpr161, Ptpn14, Numbl, Ormdl1, Cxcl14, Brinp3, Slc35c1, Btnl4, Zdhhc21, Vmn1r254, Faim2, Inpp5f, Hydin, Vegfa, Tnfrsf12a, Lpar4, Mprip, Vmn1r157,
Crebrf, Mesp2, Or11h4, Nrg3, S100a16, Sema5a, Sptssb, Sh3tc2, Rbbp5, Ltc4s, Cracr2b, Cxadr, Psmd2, Fn3krp, Cacnb3, Or8b12, Tnni3, Myo9b, Bcl11a, Pla2g4e, Ca8, Btbd35f18, Cep162, Rdh19, Reg3g,
Slc9a9, LOC547349, Drc11, Npbwr1, LOC100302688, Slc25a10, Oas1a, Vmn1r122, Allc, Hyal3, Krt42, Alg1, Agap2, Apobr, Mapk6, Ubqln5, Dnai1, Gad2, Ak1, Dmrt1, Cimip4, Vmn1r132, Sncb, Trmt2b, Mthfr,
Psg23, Gorasp1, Dcbld2, Cnot8, Krtap4-22, Scrt1, Sost, Chrm3, Relt, Kcnip3, Or52b2, Galntl6, Ceacam9, Cdc6, Capn13, Cd320, Trpc2, Prrt4, Grin2b, Mrgprg, BC061237, Lrrc55, Gzmd, Trim50, Acsbg1,
Gm13272, Slc22a20, Prr23a4, Rgl3, Casp7, Hcrtr1, Cblc, Idh3g, Snx5, Ccnf, Neurog2, Sh3tc1, Il1rl1, Pphln1, Pth2r, Npvf, D17H6S53E, Ttc29, Trpt1, Cstad, Nosip, Adcy4, Mlph, Dmbt1, Klk1b21,
Fam24b, Dpagt1, Terf2, Clic3, Acadvl, Btbd35f12, Sfn, Vasp, Pparg, Cant1, Fabp3, Smpd4, Pcbp2, Cyp4b1, Foxn1, Lyg2, A630001G21Rik, Pde4dip, Chchd6, Myadm, Tnfrsf11b, Cntn1, Fam78a, Mmp9, Rdh11,
Syt12, Mrpl38, Jdp2, H2-M11, Vmn1r248, Glra1, Cibar2, Nit1, Pnpla1, Magec2, AU023871, Vmn1r160, Commd3, Tfap2b, Rnase12, Ccnyl1, Tbc1d30, Alg6, Bbip1, Nudt8, Gdpd3, Cyb5rl, Camkk2, Sox15, Entpd6,
Itga5, Ppp2r5b, Celsr3, Rps6ka2, Slc43a3, C5ar1, Pianp, Ppig, Ssh3, Scn8a, Mageb11, DUSP13, Ube2c, Fgf2, Pnkd, Hp, Rasd1, Lipg, Tnfaip6, Atp2c2, Defb50, Il15ra, Slc41a2, Rhox3h, Hoxb2,
Rp1, Runx1t1, Aqp7, Gata1, Fam149b, Tpsb2, Lefty1, Rhox3e, Asap1, Tmem190, Greb1, Elk3, Usp47, Six3, LOC100504608, Nmrk2, Ovch2, Spata3, Fmo6, Or5bw2, Map1b, Mrtfa, Rlig1, Mtss1, Atrx,
Smtn, Wfdc16, Lrrc17, Mei1, Wnt11, Tmem35a, Trip4, Pard3, Kcne3, Cox6b2, Mrpl2, Rps6kb2, Gsdmc2, Pnkp, Psg28, Ccdc106, Klhl5, Dock2, Krt14, Zfp42, Adh7, Alox12e, Rchy1, Tma16, Nudt22,
Glrx, Layn, Rnf7, Nkpd1, Pdzd7, Maged1, C1qtnf6, Rnf125, Adprhl1, Pdzk1ip1, Kdelr3, Rhox6, Izumo3, Rabac1, Cdc14a, A1bg, LOC100233207, Tcp10a, Rnf41, Tdp1, Rhox2h, Arhgap35, Slc52a3, Slc34a2, Rhox7a,
Tcea3, Pitpna, Tmt1a3, Lyz1, T, Fam178b, BC066135, Pcdhgb2, Rfxap, Hps3, Nedd8, Dpy19l1, Fbf1, Ankrd39, Sirt6, Vmn1r259, Flna, Trmt61a, Nabp2, Tmc2, Klk9, Ccdc66, Trdn, Tmem154, Zfp536,
Clstn1, Ect2, Fgf4, Ren2, Kcnt1, Krtap9-5, Krt4, Eya4, Hoxa7, Opn1sw, Zkscan7, Scara5, Pla2g12a, Qprt, Clstn3, Cyp1a2, Crk, Ankrd24, Slc16a3, Smarcd2, Ptgs2, D2hgdh, Smim15, Dop1b, Mnx1,
Tmem221, St6galnac6, Nelfcd, Mex3a, Irak1bp1, Gm826, Atp6v0d1, Tpst2, Cadps, Ncf4, Ctrc, Svep1, Or2ag2, Mkx, Cdr1, Mgat4f, Usp51, Lancl3, Phf11, Zfp235, Cxxc5, Adam11, Dmkn, Rpn1, Zfp28,
Cyld, Cct8l1, Drg2, Tead2, S1pr3, Mymk, Cttnbp2nl, Cul9, Pfkfb2, Plcxd3, Cyp2j7, Unc5d, Ano1, Fndc1, Jade1, Samd4b, Tmem178b, S100a7a, Tm2d1, Hoxd9, Clcf1, Ppef1, Surf1, Slc25a25, Aire,
Trim45, Zfp65, Cntrob, Hdac4, Vmn1r90, Kcnab3, Grifin, Il9r, Ndc1, Gab1, Dcdc2c, Prr13, Jakmip3, Sult2a6, Mettl1, BC060267, Atp6v0e, Pla2g5, Rbks, Tmtc3, Cdkn1a, Nudt18, Rtn4rl2, Cul7, Tcaim,
Zfp710, Spag16, Or13a24, Birc5, Hephl1, Gli1, Lhx3, Mdk, Smco3, Shc1, Gatad2a, Arsg, Erf, Pard6g, Gng7, Sbf2, Prps2, Tnfrsf14, Stoml2, Coxfa4l2, Vmn1r187, Lamb3, AF251705, Tceanc2, Golt1a,
Areg, Insig2, Fech, Cdh24, Tango6, Krtcap2, Necab2, Btbd35f7, Wdr75, Sult2a5, Gpr88, Ckap2, Arhgap23, Gm5142, Tmem176a, Leap2, Dpep1, Col10a1, A1cf, Grm6, Prmt7, Tmem151a, Nr1d1, Slc33a2, Cox19,
Osbp2, Nfkb2, Duoxa1, Xlr5c, Xdh, Zbtb24, Trex1, Vmn1r112, Madd, Spp2, Ckmt2, Mrpl37, Atp8a2, Actrt1, Eya2, Acy1, Ctps2, Lad1, Tex13c1, Vpreb1b, Gpd1l, Ppp1r16b, Ednra, Hhatl, Serping1,
Gsdmc3, Dbil5, 4933412E24Rik, Sfxn3, Tgfa, Cdca3, Fam13b, Aoc1l1, Cyp4a29, Cyb561d1, Psg18, Rp2, Cxcl1, Kcnmb1, Kcnh4, Isoc2a, H2-Eb1, Semp2l1, Usf1, Nmur1, Slc19a3, Zfp938, Myom2, Fam53a, Dynlrb1,
Prss37, Map1s, Sall4, Cfap53, Klk11, Mdh1, Btnl6, Mrgprh, Kcnk2, Itgb8, Slc16a9, Nkx2-5, Scmh1, Hspa12b, Mbtd1, Otos, Ces3b, Rps6ka4, Irx5, Gja6, Pea15a, Gm13285, Fbxl12, Hpcal4, Tom1l1,
Fn3k, Ccdc28a, Zfp362, C5ar2, Ubl4a, Gpx7, Rem2, Adcy7, Kcnd3, Ephb6, Zfp24, Or6b3, Pex5, Arhgef1, Dnmt3l, Zdhhc22, Zbtb46, Sphk1, Dctn6, Magea10, Setd4, AI646023, Ceacam15, Lrpap1, Ptprg,
Mansc4, Cyp2d40, Ankrd34b, Ephb4, Csnk2a2, Cdh22, Sel1l, Nars1, Ggt1, Vmn2r5, Prr15l, Nek5, Aipl1, Ramp2, Slc4a1, Drc12, Cys1, Tor1aip1, Mcpt2, Xcl1, Or6c88, Rapgef3, B3gnt6, Defb19, Tex38,
Plekha5, Tefm, Lrrc8d, Golgb1, Smad9, Cngb1, Or12d15, Myo15a, Chi3l1, Apbb1ip, 1110020G09RIK, Ip6k3, Mroh4, Rab34, Gtf3c3, 9030619P08Rik, Fbp1, Loxl3, BC053393, Pla2g4c, Pfdn6, Mxra8, Tcp10b, Magea13, Fam131b,
Spmip6, Dguok, Vps50, Smad5, Slc9a8, Zswim3, Prdm8, Nkx2-6, Btbd35f5, Cnnm3, Nfatc2, Fgf21, Vtcn1, Fgf14, Spdef, Speg, Psg20, Rab5c, Washc1, Loxhd1, Acr, Uchl1, Them7, Sema4d, Tspan5,
Lmntd1, Cep290, Rab20, Atp4a, Trp73, Fndc3a, Gm12185, Dok7, Klc4, Tssk3, Ppm1f, Tfr2, Acap1, Mknk2, Zfp94, Islr2, Slc25a24, Dusp11, Fancd2os, Acin1, Pvr, Cyp24a1, Gm9839, Nedd4l, Arhgef38,
Stxbp1, Nfkbib, Rabgap1, B230217C12Rik, H6pd, Ifi27l2a, Ppfia2, Gm266, Calhm2, Rnf25, Cyp4f15, Mkrn1, Ndufb6, Cldn22, Spdye4b, Col9a1, Anxa9, Wdr73, Hmbox1, Vmn1r127, Ripor2, Ppp1r17, Ulk3, Slc35e1, Zg16,
Tacc3, Hoxb9, Acot8, Dusp8, Zfp790, Zfp775, Tmem235, Serpinh1, Plaur, Gm6034, Snorc, Tmtc2, Sfrp4, Lig1, Pcdhb2, Dynlrb2, Qrfp, Pycr3, Mrps16, Isoc2b, Pomp, Klk1b5, Pax9, Rab11fip3, Cks1b,
Gm10778, Tusc2, Kcnab1, Ttc19, Adamtsl2, Crybb1, Vmn1r142, Pak5, Trim35, Ttr, Mtarc2, Top3b, Oxct2b, Tmem255a, Tmem18, Rras, Drd5, Gdf10, Lrp1, Xpnpep2, Rasd2, Slit1, Meox2, Ang2, Ache,
Zfp740, Cyp3a44, BC030500, Pak6, Siglece, Gdpd2, Siae, Vax2, Tchh, Tmem130, Gm6985, Vmn1r44, Cfap221, Ms4a15, Pdlim2, Chat, Madcam1, Hoxc11, Atp2a1, Vmn1r139, Trim46, Egfl7, Pyy, Plxdc1, Stac3,
Nlrp1a, Sema3f, Cmtm5, Tnfaip8l1, Timeless, Dvl2, Slf2, Or13p3, Cd72, Rtp4, Dgkz, Fam241a, Blzf1, Rarg, Troap, Csf2, Lrrc30, Gm11544, Pramel21, Hic1, Rdh8, Mid2, Vangl2, Rpl10a, Arfip1,
Prkcsh, Sema6c, Tmod2, Gbp6, Trappc3, Vgll1, Retreg2, Toe1, Slc67a1, Mcm2, Farsa, Vmn1r62, Aadacl2fm2, Spink5, Magt1, Ubtfl1, Slc35a2, Kif12, Tas1r2, Dhrs7, Or13p4, Ormdl2, Nicn1, Zmat4, Izumo1,
Adgrg1, Creg2, Tcn2, Prl8a1, Ccdc39, Mx2, Btbd35f20, Or13c25, Dand5, Pah, Dusp2, Ca15, Npy4r, Lrrc10, Or10ad1c, Btbd35f11, Zbtb35, Tuba3b, Rasal1, Tor1aip2, Npas1, Lypd2, Fv1, Trpc6, Zscan2,
Catsper4, Tnfrsf18, Ppp1r1a, Vmn1r192, Pvalb, Gabrp, Kcnip2, Arap3, Lfng, Crlf1, Rrp8, Fxyd3, Rph3a, Dok5, Gmpr2, Odad3, Il17rb, Epx, Best2, Ift25, Crybb2, Olfm4, Rapgef4, Vmn1r128, Zfp930,
Zfp91, Cyth2, Cdpf1, 3110009E18Rik, Chst3, Calcoco1, Neil1, Ces1d, Baiap3, Hhipl2, Stat5b, Cyb5r4, Serpinb12, Srebf1, Plscr1l1, Btbd35f10, Ctu1, Gsdmc4, Tpra1, Cdc25b, Sulf2, Parvg, Sspo, Serpinb1a, Tmem107,
Aamp, Lypd6b, Atp1a2, Tank, Tmem232, Inhbb, Gjb4, Adcy6, Gm13287, Flt4, Cyp2d34, Cimip5, Pmaip1, Zfp637, Cox11, Shank3, Fut1, Tmem40, Rbm41, Srgap3, Rfx2, Rho, Fbxw13, GMCL1L, Nat9,
Arfgap2, Zfhx3, Psg26, Pdzk1, Kdm1b, Dnajc11, Psg25, S100a13, Rhox9, Ptgs1, Tmf1, Or52w1, Laptm5, Defb47, Tmem176b, Krt79, Wdr81, Rhebl1, Slco2b1, Pxn, Cfap97d1, Cep350, Sema4a, A4galt, Slc10a6,
Nell1, Dmpk, Hrh2, Tubb1, Plscr3, Malsu1, Hacd4, Xylb, Hmcn1, Eps8l2, Slc41a3, Iglon5, Aldh1l1, Kcnq4, Men1, Hs3st1, Cbr3, Npffr1, Nkx6-2, Tnfsf10, Bpifa6, Zfp12, Capn5, Hes7, Skic8,
Fam240a, Pon3, Eaf2, Hsd3b5, Zbtb8a, Slc1a4, Slc39a1, Tm6sf1, Efcab5, Mcam, Rps15a, Cercam, Lxn, Trim9, Pycr1, Mxi1, Ncapd2, Tsx, Ccl19, Ntf5, Samhd1, Or6c8, Marcks, Eif1a, Npepl1,
Dhrs3, Muc20, RHOX3B, Arid3b, Tcp10c, Add3, Kcnk16, Ticam1, 1600014C10Rik, 1700018F24Rik, Fbxo4, Ptpn13, Acrbp, Clec4f, Dhtkd1, Tspan10, Paf1, Arap1, Dlg4, Plec, Sema4b, Tmem239, Copz1, Atp5f1d, Gbx2,
Mmp14, Tmem256, Drc4, Tnp2, Abcc3, Nrtn, Tspan4, Alkbh4, Pik3r6, Baiap2l2, Treml6, Bloc1s5, Bsdc1, Tac2, Mrps11, H2-Q1, Col7a1, Tbata, Ogdhl, Amotl1, Gcnt2, Stk24, AI464131, Gja8, Usp27x,
Tshz2, Sap30l, 2200002D01Rik, Cpa1, Yod1, Mcoln1, Tfcp2l1, Htatip2, Tnf, Btbd35f4, Btbd35f14, Lrrc8a, Gramd2a, Iftap, Fam187a, Cmc1, Kcnk4, Tmx1, Ube2h, Vmn1r94, Stk32c, Slc25a22, Gigyf1, Atxn7l2, Lmna,
Rpap2, Nrros, Abr, Gbp10, Tnfsf13, Cnppd1, Galnt15, Urb1, Ccdc121, Kctd11, AI428936, Bloc1s3, Skint7, Dcun1d3, Zfp983, Heyl, Catsper3, Sytl2, Cdh23, Gramd4, Fbxo21, Fibin, Sack1h, Pheta1, Pcnx4,
Dhdds, Ate1, Rap1b, Timm44, Camk2a, Eif5a2, Dsn1, Vmn1r100, Gimap7, Sapcd2, Kalrn, Slc60a2-ps2, Ggta1, Med26, Csf2rb2, Ccdc88b, Nkiras1, Tas2r108, Ccdc121rt3, Rabgap1l, Ppp1r13l, Inhba, Ddx6, Rara, Riok2,
Psenen, Plxnb3, Lsp1, Map7d1, Thsd7b, Lancl1, Klk1b3, Slc5a9, Camp, Trnp1, Lrrc74b, Fam20c, Rufy2, Napsa, Gprc5b, Cryaa, Ly6m, Tnfsf15, Htr1b, Pemt, Utp18, Gbgt1, Acot7, Klk6, Nos3,
Apol9b, Sh2b2, Tlr3, Psg19, Ninl, Mapk12, Serpina12, Ankrd33b, Cyfip1, Dbndd1, Lvrn, Ccl17, Ttc6, Map6, Bod1, Tgm3, Borcs5, Nlrp1b, Or2y1b, Chrnd, Tacr1, Rxfp2, Adamts15, Snapc2, Mrc1,
Tmem95, Snrpa, Il1rn, Rpl10, Gm5134, Vmn1r195, Gsc, Arid5b, Actg2, Gm5941, Slc5a5, Nr1h3, Il23a, Cntn5, Rilpl2, Synpo2l, Lilra5, Lysmd2, Grwd1, Tpo, Slc51a, Mmp3, Cdh12, Akap4, Cisd2,
Btbd3, Ppp2r2b, Pdhb, Kcna3, Nme2, Vmn1r61, Treml2, Higd1b, Foxl1, Ppfia4, Psg21, Apoo, Pak3, Tmem229b, Tmem72, Plxdc2, Shpk, Hoxa13, Klf1, Gimap3, Nme8, Mmp17, Triml1, Amz1, Casq2,
Or4d1, Il12b, Il2rg, Dtx3, Chac1, Agtpbp1, Stk31, Batf2, Fasl, Gzmg, Gfra2, Lmbr1, Apod, Psd3, Hyal1, Il12a, Foxq1, Dpcd, 2410137M14Rik, Lrg1, H2-M10.6, Gjc3, Zfp629, Rtl8b, Lhx1,
Tnfrsf19, Gm1604b, Ksr2, Il17rc, Mroh7, Meikin, Acp2, Wdr46, Kpna6, Rab17, Ubl5, Ppox, Lypd5, Aunip, Slc39a5, Gpr137b, Cpne6, Nherf4, Ibtk, Slc7a6, Ncaph2, Bhlhe23, Il4i1, Upk3b, Mylpf,
Cyp4f37, Pdgfrb, Pdia2, Cep57, L1td1, Cyp4f16, Slc50a1, Or10ad1, Gnb2, Actl11, Spink1, Bri3, Itm2c, Schip1, Ddr1, Celf3, Pirt, Nomo1, Hivep3, Pecr, Slc22a12, Ehd3, Gk2, Magea5, Tub, Ceacam5,
Ubxn6, Fam193b, Gm973, Pomc, Cdr2, Tle2, Casr, Nfe2, AY761185, Optn, Niban1, Klhdc8a, Glis3, Ppp1r11, Ext2, Nupr1, Oas1b, Arpp21, Gpx4, Polr3d, Prkcb, Ube2a, Pth1r, Tsc2, Elovl1,
Sct, Lmo2, Myom1, Ccdc160, Mpped2, Stra6, Sdhaf3, Tmem198, Or9s14, Mbp, Cyp1b1, Cln3, Jph4, Odf2, Grm4, Tpbpa, Inmt, Grik2, Poll, Fem1b, Ncald, Ifna14, Wfikkn1, Ctsc, Kcnn2,
Zfpl1, Nkx2-9, Ttc21a, Cables2, Nkx2-1, Prrg2, Prmt9, Arf2, Snx32, Gtpbp8, Tcp11l1, Or4b13, Ptar1, Strn4, Slc68a2, Lrtm2, Uty, Gab2, Pold4, Adpgk
